Organism: Homo sapiens
Source: Enrichr library DisGeNET
Set type: genes associated with a disease
Resource: https://www.disgenet.org

Genes (41):
DPP4, FAAH, SLC6A3, HTR1B, DRD2, GGCT, WASF3, HTR1A, LEP, GHRL, IGF2, AGRP, BDNF, ADIPOQ, COMT, ATP8A2, NKAIN3, HTR3B, DRD4, ESR1, NR3C1, SYTL5, NT5C1B, LMO3, CLOCK,
CIT, GHSR, HTR3A, ESR2, CNR1, DST, OXTR, TPH1, SLC6A4, HTR2C, HTR2A, MC4R, NTRK2, OR2AG1, MCL1, SOSTDC1

Gene list: Bulimia Nervosa
